dobutamine pharmacodynamics pathway
Rattus norvegicus, Rat Genome Database Pathway Ontology annotations

The pathway of dobutamine-target interaction and of the biochemical or physiological responses to drug. The drug is an agonist of beta 1 adrenergic receptor used in the treatment of heart failure. Genetic variations can cause differences in the response of the organism to the drug.

Identifier: PW:0002384
Parent terms: is a dobutamine drug pathway
Evidence codes: ISO sequence orthology

Genes annotated directly: ISO from SMPDB (59):
- Pln (phospholamban)
- Kcnq1 (potassium voltage-gated channel subfamily Q member 1)
- Kcnj11 (potassium inwardly-rectifying channel, subfamily J, member 11)
- Tnnt2 (troponin T2, cardiac type)
- Adrb1 (adrenoceptor beta 1)
- Cacna1c (calcium voltage-gated channel subunit alpha1 C)
- Tnni3 (troponin I3, cardiac type)
- Itpr1 (inositol 1,4,5-trisphosphate receptor, type 1)
- Kcnj2 (potassium inwardly-rectifying channel, subfamily J, member 2)
- Tnnt3 (troponin T3, fast skeletal type)
- Tpm1 (tropomyosin 1)
- Slc8a1 (solute carrier family 8 member A1)
- Atp1b2 (ATPase Na+/K+ transporting subunit beta 2)
- Tnnt1 (troponin T1, slow skeletal type)
- Kcnj5 (potassium inwardly-rectifying channel, subfamily J, member 5)
- Abcc9 (ATP binding cassette subfamily C member 9)
- Tnni1 (troponin I1, slow skeletal type)
- Dlg1 (discs large MAGUK scaffold protein 1)
- Kcnj4 (potassium inwardly-rectifying channel, subfamily J, member 4)
- Prkaca (protein kinase cAMP-activated catalytic subunit alpha)
- Kcne2 (potassium voltage-gated channel subfamily E regulatory subunit 2)
- Kcnh2 (potassium voltage-gated channel subfamily H member 2)
- Sntb2 (syntrophin, beta 2)
- Atp1a2 (ATPase Na+/K+ transporting subunit alpha 2)
- Kcnk1 (potassium two pore domain channel subfamily K member 1)
- Atp1b1 (ATPase Na+/K+ transporting subunit beta 1)
- Atp1b3 (ATPase Na+/K+ transporting subunit beta 3)
- Prkar1a (protein kinase cAMP-dependent type I regulatory subunit alpha)
- Atp1b4 (ATPase Na+/K+ transporting family member beta 4)
- Atp1a3 (ATPase Na+/K+ transporting subunit alpha 3)
- Scn5a (sodium voltage-gated channel alpha subunit 5)
- Hcn4 (hyperpolarization activated cyclic nucleotide-gated potassium channel 4)
- Atp1a1 (ATPase Na+/K+ transporting subunit alpha 1)
- Ryr2 (ryanodine receptor 2)
- Plcb1 (phospholipase C beta 1)
- Tpm2 (tropomyosin 2)
- Atp1a4 (ATPase Na+/K+ transporting subunit alpha 4)
- Sntb1 (syntrophin, beta 1)
- Snta1 (syntrophin, alpha 1)
- Tnnc1 (troponin C1, slow skeletal and cardiac type)
- Cacna1g (calcium voltage-gated channel subunit alpha1 G)
- Cacna2d2 (calcium voltage-gated channel auxiliary subunit alpha2delta 2)
- Kcnj3 (potassium inwardly-rectifying channel, subfamily J, member 3)
- Kcna5 (potassium voltage-gated channel subfamily A member 5)
- Agtr1a (angiotensin II receptor, type 1a)
- Cacna1h (calcium voltage-gated channel subunit alpha1 H)
- Cacnb1 (calcium voltage-gated channel auxiliary subunit beta 1)
- Kcnj8 (potassium inwardly-rectifying channel, subfamily J, member 8)
- Mylk (myosin light chain kinase)
- Kcnd3 (potassium voltage-gated channel subfamily D member 3)
- Kcnip2 (potassium voltage-gated channel interacting protein 2)
- Chrm2 (cholinergic receptor, muscarinic 2)
- Atp2a2 (ATPase sarcoplasmic/endoplasmic reticulum Ca2+ transporting 2)
- Tnnc2 (troponin C2, fast skeletal type)
- Tnni2 (troponin I2, fast skeletal type)
- Kcne1 (potassium voltage-gated channel subfamily E regulatory subunit 1)
- Calm1 (calmodulin 1)
- Abcc8 (ATP binding cassette subfamily C member 8)
- Fxyd2 (FXYD domain-containing ion transport regulator 2)
